Organism: Homo sapiens
Source: TFLink, small- and large-scale evidence

Targets (778):
AAGAB, AAK1, AAR2, AATF, ABCE1, ABT1, ACAD10, ACBD3, ACBD5, ACO2, ACTR6, ADAM9, ADIPOR2, ADPRHL1, AHCYL2, AIMP1, AIP, AK9, AKIRIN2, ALG10B, ALPK1, ANAPC10, ANAPC5, ANKRD11, ANKRD13A,
ANKRD40CL, ANKRD42, ANKRD49, ANO6, ANXA4, AOPEP, AP1M2, AP2A1, AP2B1, AP3D1, AP5Z1, APBB3, APMAP, APTX, AQR, ARB2A, ARFIP1, ARFIP2, ARHGAP11B, ARHGAP12, ARHGEF37, ARID3B, ARID4A, ARK2N, ARL16,
ARMC5, ARMH4, ARRDC4, ATG5, ATP13A1, ATP13A4, ATP5PF, ATP6V1D, ATP6V1E1, ATPSCKMT, ATXN2L, AXDND1, B9D1, BAG4, BAZ2A, BCL2L13, BECN1, BIN3, BLOC1S3, BNIP1, BORA, BRAP, BTF3L4, BZW1, C11orf52,
C12orf76, C19orf25, C19orf44, C22orf23, C6orf62, C8orf44, C9orf72, CACTIN, CAGE1, CALR3, CAPN10, CATSPERD, CCDC148, CCDC174, CCDC28A, CCDC28A-AS1, CCDC47, CCDC61, CCNDBP1, CCNI, CCT5, CD2BP2, CD3D, CDC123, CDC40,
CDC42SE1, CDIN1, CDK11A, CDK11B, CDK12, CDK7, CDKL3, CDKN2C, CDNF, CEBPZ, CENPL, CENPQ, CEP120, CEP152, CEP164, CEP44, CEP89, CFAP20, CFAP52, CFAP68, CGGBP1, CHCHD2, CHFR, CHMP4A, CHMP4B,
CHP1, CHURC1, CHURC1-FNTB, CIRSR, CKS2, CLN3, CLP1, CLPTM1, CLTA, CNDP2, COASY, COG3, COIL, COMMD6, COP1, COPA, COPB2, COPE, COPG1, COPS7A, COQ5, COX14, COX15, COX16, COX17,
COX7A2, COX8A, CRADD, CRB3, CSNK1A1, CSNK1G1, CUTA, CUTC, CWF19L1, CYB561D2, CYB5R4, CYBC1, CYCS, CYP51A1, DARS2, DAZAP2, DBR1, DCAF6, DCPH1, DDX18, DDX19B, DDX28, DDX39A, DDX42, DDX49,
DDX56, DEPDC5, DGUOK, DHFR2, DHX16, DIAPH1, DIS3, DMAC2, DMXL2, DNAAF4, DNAJC14, DNM2, DOCK4, DPM1, DPM3, DUS2, DYNC2I2, DYNC2LI1, DYNLRB2, EDEM2, EEF1AKMT3, EIF2AK3, EIF2B1, EIF2S1, EIF3D,
EIF3H, EIF3I, EIF5A, ELAC2, ELF1, ELK4, ELL, ELOF1, ELP3, EMC4, EME1, EMSY, ENO1, EOLA1, ERCC5, ERH, ESR2, ESYT1, EVI5L, EXD1, EXOC1, EXOC4, EXOC8, EXOSC3, FAAP24,
FAF1, FAM216A, FASTKD4, FASTKD5, FBXL9P, FBXO24, FBXO32, FBXO8, FBXO9, FBXW7, FBXW9, FDFT1, FDPS, FDXACB1, FDXR, FERRY3, FIG4, FIS1, FLAD1, FOSB, FRG1, FSIP1, FTSJ3, FZR1, G2E3,
GABPA, GABPB2, GALT, GATAD1, GFM2, GGA1, GHDC, GIN1, GMPPA, GOLPH3L, GOLT1B, GON4L, GON7, GOSR2, GPATCH2, GPN3, GSK3A, GTF2A1, GTF2H1, GTF2H3, GTF3C1, GTF3C2, GTPBP10, GTPBP4, GTSE1,
H2AX, HAUS8, HBP1, HECTD4, HELB, HGS, HIBCH, HIKESHI, HIPK1, HMGCR, HPS5, HROB, HSPA14, HSPBP1, HSPH1, HYCC2, IER2, IFT70A, INCENP, ING4, INO80, INO80B, INO80B-WBP1, IQCH, IRF2BP2,
ISY1, KATNB1, KATNIP, KHDC4, KIAA0753, KIF11, KIF14, KIF9, KIFC3, KLHDC4, KLHL18, KLHL26, KLRG1, KNL1, KTI12, LACTB, LAMP1, LAMTOR4, LAPTM4A, LARS1, LCMT1, LENG1, LIN37, LMAN2, LNP1,
LONP1, LRCH4, LRIF1, LRPPRC, LRR1, LRRC28, LRRC41, LSM1, LSM5, LSM8, LTAP1, LTN1, LYRM2, M6PR, MALSU1, MAN1B1, MAP3K7, MAPK7, MATR3, MBD1, MBTD1, MCM3, MCM6, MCM8, MCTS1,
MDH2, MED19, MEIS1, METTL1, MFAP1, MFF, MFN1, MINDY3, MITD1, MLEC, MMUT, MOB1A, MOCS3, MON1B, MOSPD3, MPC1, MPC2, MPLKIP, MRE11, MROH8, MRPL27, MRPL30, MRPL33, MRPL44, MRPL51,
MRPL54, MRPS23, MTFR2, MTRF1, MUL1, MYO9B, MZF1, MZT1, NAA25, NAA35, NAGK, NCAPD2, NCLN, NCSTN, NDC1, NDUFAF7, NDUFAF8, NDUFB3, NDUFS2, NDUFV3, NEMP1, NFATC2IP, NFYC, NKAPD1, NLK,
NOA1, NOL11, NOL6, NOP10, NOP53, NPRL2, NSA2, NSL1, NSUN3, NUBP1, NUDCD3, NUDT5, NUFIP2, NUP155, NUP205, NUP214, NUP58, NUTM1, NVL, ODF2, OPA1, OS9, OSBP, OTUB1, OXSR1,
PARS2, PCBP2, PCLAF, PCM1, PDCL3, PEX1, PEX16, PFKM, PGAP4, PHF14, PHF23, PHF5A, PHKG2, PIBF1, PICK1, PIDD1, PIGB, PIGBOS1, PIGT, PIH1D2, PIK3C3, PKP4, PLK2, PLPP6, PMM2,
PNPO, POC5, POLG2, POLR1A, POLR2B, POLR2F, POLR3C, POP5, POU2AF1, PPCS, PPHLN1, PPIP5K2, PPP1R11, PPP1R12C, PPP2R3C, PPP4C, PPP4R3B, PPP6R1, PRKAB1, PRMT3, PRORP, PRP4K, PRPF38B, PRR13, PRR14,
PRSS16, PSMA4, PSMA5, PSMC5, PSME3, PTBP1, PTCD3, PTRH1, PUM3, RAB11B, RAB18, RAB1A, RAB27A, RAB2B, RAB7A, RABGEF1, RAD51AP1, RALBP1, RAPGEF6, RASSF6, RBBP5, RBM34, RBM42, RBM45, RBM48,
RCCD1, RECQL, RFWD3, RHOA, RIN1, RIOK1, RMND1, RNF115, RNF121, RNF181, RNF20, RNF4, RNH1, RNPC3, RPAP1, RPIA, RPL11, RPL18, RPL19, RPL22, RPL23, RPL27, RPL27A, RPL29, RPL32,
RPL34, RPL37, RPL38, RPL7L1, RPLP2, RPN2, RPRD1B, RPS14, RPS15, RPS19, RPS19BP1, RPS25, RPS27, RPS29, RPS3, RPS7, RRP12, RSL24D1, RSU1, RUVBL1, SAC3D1, SCAMP2, SCAMP3, SCP2, SCRN3,
SCYL3, SEC16B, SEC23B, SEC31A, SENP1, SETD4, SETDB1, SF3B2, SF3B5, SFT2D3, SGO2, SH2B1, SH3D19, SH3RF2, SHB, SHKBP1, SIGMAR1, SIK3, SIL1, SLBP, SLC16A1, SLC25A14, SLC25A53, SLC27A5, SLC33A1,
SLC35A2, SLC35A3, SLC35A4, SLC35C1, SLC38A10, SLC39A9, SLC52A3, SMARCAL1, SMARCC2, SMIM7, SMUG1, SND1, SNF8, SNIP1, SNRNP27, SNRPB2, SPAG7, SPATA17, SPATS2L, SPG7, SPHK2, SPRTN, SREBF2, SRGAP3, SRSF10,
SS18, SSBP1, STAM2, STAMBP, STIL, STK35, STK38L, STX10, STX8, STYXL1, SUGCT, SUGT1, SUPT4H1, SYS1, SYS1-DBNDD2, TAB3, TAF11, TAF2, TAP2, TATDN3, TBC1D19, TBC1D2, TBC1D22A, TBC1D23, TBCK,
TCP11L2, TCTA, TDG, TEDC1, TEK, TELO2, TEPSIN, TFCP2, TFIP11, TGOLN2, THADA, THAP1, THAP9, THEM4, THG1L, THUMPD3, TIGD4, TIMM10, TIMM10B, TM2D1, TM2D2, TMBIM6, TMED2, TMED8, TMEM126A,
TMEM160, TMEM183A, TMEM184C, TMEM186, TMEM208, TMEM230, TMEM234, TMEM260, TMEM38A, TMEM67, TMEM94, TMEM9B, TMX2, TNPO3, TOMM40, TOMM70, TOX4, TPRN, TRAPPC4, TRAPPC6A, TRIP4, TRMT6, TRUB1, TSG101, TTC16,
TTC23, TTF1, TTI1, TXNDC12, TXNDC17, TYW1, TYW1B, U2AF2, UBAP2L, UBE2S, UBE4A, UBOX5, UBR1, UBR7, UBXN1, UBXN4, UBXN6, UBXN8, UNC45A, UQCC1, UQCC6, UQCRC2, UQCRH, USE1, USP36,
UTP18, UTP23, UVRAG, UXT, VCP, VCPIP1, VPS25, VPS39, VPS4B, VPS50, VPS51, VRK3, WASF1, WASF2, WBP1L, WDR24, WDR4, WDR45, WDR5B, WDR74, WDR82, WDR83, WDR83OS, WIPF2, WWOX,
XPC, YJU2, YWHAE, ZBTB17, ZBTB45, ZC3H10, ZCRB1, ZDHHC5, ZDHHC7, ZFYVE1, ZKSCAN3, ZKSCAN5, ZMAT2, ZMYND12, ZNF107, ZNF169, ZNF217, ZNF232, ZNF26, ZNF266, ZNF267, ZNF277, ZNF317, ZNF343, ZNF384,
ZNF394, ZNF410, ZNF44, ZNF460, ZNF473, ZNF490, ZNF557, ZNF580, ZNF581, ZNF587B, ZNF611, ZNF622, ZNF627, ZNF654, ZNF684, ZNF688, ZNF701, ZNF774, ZNF787, ZNF791, ZNF837, ZNF845, ZNHIT3, ZPR1, ZSCAN16,
ZSCAN25, ZSCAN5A, ZUP1

Transcription factor: ELF2 (E74 like ETS transcription factor 2)
